Organism: Homo sapiens
Source: miEAA, miRPathDB Reactome mature

microRNAs (27):
- hsa-miR-124-3p
- hsa-miR-126-3p
- hsa-miR-139-5p
- hsa-miR-140-5p
- hsa-miR-143-3p
- hsa-miR-200b-3p
- hsa-miR-200c-3p
- hsa-miR-206
- hsa-miR-218-1-3p
- hsa-miR-27a-3p
- hsa-miR-302a-5p
- hsa-miR-3143
- hsa-miR-376c-3p
- hsa-miR-429
- hsa-miR-433-3p
- hsa-miR-4632-3p
- hsa-miR-4643
- hsa-miR-466
- hsa-miR-4789-3p
- hsa-miR-483-3p
- hsa-miR-503-5p
- hsa-miR-543
- hsa-miR-548b-3p
- hsa-miR-622
- hsa-miR-6716-5p
- hsa-miR-6826-5p
- hsa-miR-7109-3p

microRNA set: Downstream signaling of activated FGFR1
